Organism: Homo sapiens
Source: PTMsigDB
Category: kinase substrate sites from in vitro kinase-to-phosphosite screens

Substrates and sites (146):
- PLIN3 (perilipin 3): S136
- HNRNPF (heterogeneous nuclear ribonucleoprotein F): S265
- ACLY (ATP citrate lyase): S478; S656
- UBA5 (ubiquitin like modifier activating enzyme 5): S44; S45
- HDAC7 (histone deacetylase 7): S542
- AIP (AHR interacting HSP90 co-chaperone): S43
- NUSAP1 (nucleolar and spindle associated protein 1): S349
- RACK1 (receptor for activated C kinase 1): S114
- SNW1 (SNW domain containing 1): S182
- DDX20 (DEAD-box helicase 20): S268
- NSFL1C (NSFL1 cofactor): S176; S192
- KRT18 (keratin 18): S93; S18
- HNRNPU (heterogeneous nuclear ribonucleoprotein U): S248
- TCOF1 (treacle ribosome biogenesis factor 1): S1192
- GLRX3 (glutaredoxin 3): S117
- KPNA2 (karyopherin subunit alpha 2): S55
- NUF2 (NUF2 component of NDC80 kinetochore complex): S171
- ARID1A (AT-rich interaction domain 1A): S1182
- PRDX3 (peroxiredoxin 3): S181
- PALLD (palladin, cytoskeletal associated protein): S479
- DLGAP5 (DLG associated protein 5): S777
- GFPT1 (glutamine--fructose-6-phosphate transaminase 1): S239; S243
- PCNA (proliferating cell nuclear antigen): S152
- TMEM230 (transmembrane protein 230): S24
- HSPB1 (heat shock protein family B (small) member 1): S15
- ZBTB11 (zinc finger and BTB domain containing 11): S511
- SRSF6 (serine and arginine rich splicing factor 6): S299
- G3BP1 (G3BP stress granule assembly factor 1): S67
- GCN1 (GCN1 activator of EIF2AK4): S2657
- NKRF (NFKB repressing factor): S618
- RBM7 (RNA binding motif protein 7): S136
- IVNS1ABP (influenza virus NS1A binding protein): S338
- PPP2R5A (protein phosphatase 2 regulatory subunit B'alpha): S472
- MFAP1 (microfibril associated protein 1): S132; S133
- HNRNPA2B1 (heterogeneous nuclear ribonucleoprotein A2/B1): S199
- S100A4 (S100 calcium binding protein A4): S60
- DYNC1LI1 (dynein cytoplasmic 1 light intermediate chain 1): S516
- SEPTIN6 (septin 6): S411
- NUCLEOLIN (nucleolin multifunctional protein): S580
- AARSD1 (alanyl-tRNA synthetase domain containing 1): S174
- ZC3HC1 (zinc finger C3HC-type containing 1): S354
- KRI1 (KRI1 homolog): S93
- CCT2 (chaperonin containing TCP1 subunit 2): S470
- VCL (vinculin): S809
- ANXA1 (annexin A1): S170
- SACK1G (scaffolding CK1 anchoring protein G): S386
- SUB1 (SUB1 regulator of transcription): S12
- NDRG2 (NDRG family member 2): S292
- KANK2 (KN motif and ankyrin repeat domains 2): S356
- BRAF (B-Raf proto-oncogene, serine/threonine kinase): S446
- NCOA7 (nuclear receptor coactivator 7): S326; S104
- KSR1 (kinase suppressor of ras 1): S269
- UBE2O (ubiquitin conjugating enzyme E2 O): S399
- ABCC1 (ATP binding cassette subfamily C member 1 (ABCC1 blood group)): S800
- CCT4 (chaperonin containing TCP1 subunit 4): S444
- GIT1 (GIT ArfGAP 1): S592
- HEXIM1 (HEXIM P-TEFb complex subunit 1): S268
- HAX1 (HCLS1 associated protein X-1): S144
- NAGK (N-acetylglucosamine kinase): S76
- PUF60 (poly(U) binding splicing factor 60): S461
- RAP1GDS1 (Rap1 GTPase-GDP dissociation stimulator 1): S506
- CSDE1 (cold shock domain containing E1): S584
- CAMSAP2 (calmodulin regulated spectrin associated protein family member 2): S1286
- RAB11FIP1 (RAB11 family interacting protein 1): S500
- YAP1 (Yes1 associated transcriptional regulator): S109
- REPS1 (RALBP1 associated Eps domain containing 1): S529
- CHERP (calcium homeostasis endoplasmic reticulum protein): S904
- DFFA (DNA fragmentation factor subunit alpha): S28
- C2CD5 (C2 calcium dependent domain containing 5): S305
- CALCOCO2 (calcium binding and coiled-coil domain 2): S166
- EIF5 (eukaryotic translation initiation factor 5): S10
- SNX6 (sorting nexin 6): S316
- RAB34 (RAB34, member RAS oncogene family): S219
- DNPH1 (2'-deoxynucleoside 5'-phosphate N-hydrolase 1): S12; S28
- NUP85 (nucleoporin 85): S606
- UBAP2 (ubiquitin associated protein 2): S439
- ASS1 (argininosuccinate synthase 1): S131; S134
- PRDX2 (peroxiredoxin 2): S112
- TOMM34 (translocase of outer mitochondrial membrane 34): S45
- CEP170 (centrosomal protein 170): S881
- ANLN (anillin, actin binding protein): S225
- PRKRA (protein activator of interferon induced protein kinase EIF2AK2): S18
- SUPT16H (SPT16 homolog, facilitates chromatin remodeling subunit): S650
- SPAG9 (sperm associated antigen 9): S935
- NHERF1 (NHERF family PDZ scaffold protein 1): S290
- TAF7 (TATA-box binding protein associated factor 7): S171
- RPAP2 (RNA polymerase II associated protein 2): S352
- MYO1C (myosin IC): S308
- GLCCI1 (glucocorticoid induced 1): S345
- MACF1 (microtubule actin crosslinking factor 1): S3271; S2364
- GANAB (glucosidase II alpha subunit): S212
- UBA3 (ubiquitin like modifier activating enzyme 3): S406
- CYCS (cytochrome c, somatic): S48
- NCAPD2 (non-SMC condensin I complex subunit D2): S1330
- PAK4 (p21 (RAC1) activated kinase 4): S41
- RABEP1 (rabaptin, RAB GTPase binding effector protein 1): S407
- PPA1 (inorganic pyrophosphatase 1): S248
- ANXA5 (annexin A5): S135
- SLC7A5 (solute carrier family 7 member 5): S35
- NCAPH (non-SMC condensin I complex subunit H): S78
- APC (APC regulator of Wnt signaling pathway): S1760; S2028
- NIBAN2 (niban apoptosis regulator 2): S611
- VHL (von Hippel-Lindau tumor suppressor): S15
- DYNC1I2 (dynein cytoplasmic 1 intermediate chain 2): S104
- PJA2 (praja ring finger ubiquitin ligase 2): S253
- UCHL3 (ubiquitin C-terminal hydrolase L3): S128
- COPE (coat protein complex I subunit epsilon): S109
- AKAP13 (A-kinase anchoring protein 13): S2706; S2543; S2547
- XRCC6 (X-ray repair cross complementing 6): S477
- LGALS3BP (galectin 3 binding protein): S444
- TXLNG (taxilin gamma): S105
- MYO1E (myosin IE): S1002
- JPT1 (Jupiter microtubule associated homolog 1): S42
- ATG2B (autophagy related 2B): S497
- UBXN7 (UBX domain protein 7): S280
- RPL28 (ribosomal protein L28): S91
- TJP1 (tight junction protein 1): S1031; S1116
- ARPC1B (actin related protein 2/3 complex subunit 1B): S333
- TBC1D9B (TBC1 domain family member 9B): S1238
- MAP3K2 (mitogen-activated protein kinase kinase kinase 2): S239
- ATP5F1A (ATP synthase F1 subunit alpha): S176; S76
- TRAFD1 (TRAF-type zinc finger domain containing 1): S409; S470
- EEF1D (eukaryotic translation elongation factor 1 delta): S106; S86; S162
- DYNC1H1 (dynein cytoplasmic 1 heavy chain 1): S2384; S4162
- PA2G4 (proliferation-associated 2G4): S267
- LRPAP1 (LDL receptor related protein associated protein 1): S247
- TSC1 (TSC complex subunit 1): S436
- HNRNPH1 (heterogeneous nuclear ribonucleoprotein H1): S23
- RPL13 (ribosomal protein L13): S97
- AHNAK (AHNAK nucleoprotein): S93; S210
- LATS1 (large tumor suppressor kinase 1): S464
- PACS1 (phosphofurin acidic cluster sorting protein 1): S528
- CTTN (cortactin): S432; S282
- PLA2G4A (phospholipase A2 group IVA): S731
- AFDN (afadin, adherens junction formation factor): S424
- ARK2N (arkadia (RNF111) N-terminal like PKA signaling regulator 2N): S67
- TBC1D4 (TBC1 domain family member 4): S485
- HYPK (huntingtin interacting protein K): S65
- EXOC4 (exocyst complex component 4): S32
- RANBP10 (RAN binding protein 10): S305
- NCK1 (NCK adaptor protein 1): S85
- CCDC6 (coiled-coil domain containing 6): S323
- ATIC (5-aminoimidazole-4-carboxamide ribonucleotide formyltransferase/IMP cyclohydrolase): S201
- ATF2 (activating transcription factor 2): S62
- PGM1 (phosphoglucomutase 1): S134
- DNAJC7 (DnaJ heat shock protein family (Hsp40) member C7): S207

Kinase: MAPKAPK3 (MAPK activated protein kinase 3)
